Disease: intellectual disability, autosomal dominant 34
Species: Homo sapiens
Database: GenCC gene-disease validity submissions
Identifier: MONDO:0014599

Genes (1):
- CERT1 (ceramide transporter 1): strong (autosomal dominant, Labcorp Genetics (formerly Invitae)) PMID:23033978 PMID:25356899; definitive (autosomal dominant, G2P) PMID:25533962
